GO term: nuclear polyadenylation-dependent mRNA catabolic process
Species: Saccharomyces cerevisiae S288C
Database: Gene Ontology annotations
Description: The chemical reactions and pathways occurring in the nucleus and resulting in the breakdown of a messenger RNA (mRNA) molecule, initiated by the enzymatic addition of a sequence of adenylyl residues (polyadenylation) at the 3' end the target mRNA.
Identifier: GO:0071042
Parent terms: is a polyadenylation-dependent mRNA catabolic process
Aspect: biological process
Evidence codes: IEA electronic annotation; IGI genetic interaction; IMP mutant phenotype

Genes annotated directly (7):
- TRF5 (non-canonical poly(A) polymerase TRF5): involved in, IGI with RRP6 PMID:16373491; IEA
- MTR4 (ATP-dependent RNA helicase MTR4): involved in, IMP PMID:19369424
- RRP6 (exosome nuclease subunit RRP6): involved in, IMP PMID:16373491; IMP PMID:19369424
- RRP43 (exosome non-catalytic core subunit RRP43): involved in, IMP PMID:19369424
- RRP46 (exosome non-catalytic core subunit RRP46): involved in, IMP PMID:19369424
- DBP2 (DEAD-box ATP-dependent RNA helicase DBP2): involved in, IGI with RRP6 PMID:22679025; IMP PMID:22679025
- PAP2 (non-canonical poly(A) polymerase PAP2): involved in, IGI with RRP6 PMID:16373491; IEA
